Organism: Rattus norvegicus
Source: Rat Genome Database disease ontology annotations
Evidence codes: ISO sequence orthology

Genes annotated directly (1):
- Wdr37 (WD repeat domain 37): ISO from OMIM; ISO from ClinVar PMID:25741868

Disease: neurooculocardiogenitourinary syndrome
A syndrome characterized by impaired growth and anomalies of the ocular, craniofacial, neurologic, cardiovascular, genitourinary, skeletal, and gastrointestinal systems that has material basis in heterozygous mutation in the WDR37 gene on chromosome 10p15.3.
Identifier: DOID:0111675
Synonyms: NOCGUS
Parent terms: is a autosomal dominant disease; is a syndrome
